Compound: Lutein
Species: Homo sapiens
Database: DSigDB
Evidence: PubChem bioassay activity

Targets (1):
- NR3C1 (nuclear receptor subfamily 3 group C member 1): Potency 23.9145 uM
